Gene list: RNA polymerase II transcription factor activity, TBP-class protein binding, involved in preinitiation complex assembly (GO:0001129)
Species: Saccharomyces cerevisiae
Database: YeastEnrichr library GO Molecular Function 2018
Set type: genes annotated to a Gene Ontology molecular function

Genes (9):
BUR6, NCB2, SRB2, SRB5, SUA7, TAF1, TAF2, TOA1, TOA2
